hypertrophic cardiomyopathy 2
Drosophila melanogaster, Alliance of Genome Resources disease annotations

A familial hypertrophic cardiomyopathy that has material basis in heterozygous mutation in the cardiac troponin-T2 gene (TNNT2).

Identifier: DOID:0110308
Synonyms: cardiomyopathy familial hypertrophic 2; CMH2
Parent terms: is a familial hypertrophic cardiomyopathy
Evidence codes: IEA electronic annotation

Associated genes (1):
- up (upheld): implicated via orthology, IEA based on TNNT2 (Hsa), Tnnt2 (Mmu)
